# filopodium

Organism: Dictyostelium discoideum
Source: Gene Ontology annotations
Aspect: cellular component
Evidence codes: IC inferred by curator; IDA direct assay; IEA electronic annotation

Thin, stiff, actin-based protrusion extended by the leading edge of a motile cell such as a crawling fibroblast or amoeba, or an axonal or dendritic growth cone, or a dendritic shaft.

Genes annotated directly (22):
- abpB (34 kDa actin-binding protein): is active in, IDA PMID:3294856 | located in, IDA PMID:3284657
- arcA (actin related protein 2/3 complex, 41 kDa subunit): located in, IC PMID:15894626
- arcB (actin related protein 2/3 complex, 34 kDa subunit): colocalizes with, IC PMID:15894626
- arcC (actin related protein 2/3 complex, 21 kDa subunit): colocalizes with, IC PMID:15894626
- arcD (actin related protein 2/3 complex, 20 kDa subunit): colocalizes with, IC PMID:15894626
- arcE (actin related protein 2/3 complex, 16 kDa subunit): colocalizes with, IC PMID:15894626
- arpB (actin related protein 2): colocalizes with, IC PMID:15894626
- arpC (actin related protein 3): is active in, IDA PMID:15894626
- cadA (calcium-dependent cell adhesion molecule-1): is active in, IDA (existence overlaps cell migration) PMID:8806827
- csaA (cell adhesion molecule): located in, IDA PMID:3553212
- efaAI (elongation factor 1 alpha): located in, IDA (part of cellular response to cAMP) PMID:1666339; IDA PMID:2404981; IEA
- efaAII (elongation factor 1 alpha): located in, IDA (part of cellular response to cAMP) PMID:1666339; IEA
- forH (actin binding protein): located in, IDA PMID:15908944
- gapA (IQGAP-related protein): located in, IDA PMID:21085675
- limE (LIM-type zinc finger-containing protein): located in, IEA
- myoB (class I myosin): located in, IDA PMID:8980908; IEA
- myoD (class I myosin): located in, IDA PMID:8980908; IEA
- myoI (class VII unconventional myosin): part of, IDA PMID:11267868
- paxB (hypothetical protein): located in, IDA PMID:16155255; IEA
- proC (profilin III): colocalizes with, IDA PMID:17467078
- racG (Rho GTPase): located in, IDA PMID:16950926
- vasP (vasodilator-stimulated phosphoprotein): located in, IDA PMID:12388544; IEA

Further genes annotated to more specific terms (9):
napA, pirA, DDB_G0274805, abiA, hspc300, calB, forE, talA, scrA

Identifier: GO:0030175
Parent terms: is a actin-based cell projection
Child terms with annotated genes: filopodium tip (13)
